GO term: muscle organ morphogenesis
Species: Rattus norvegicus
Database: Gene Ontology annotations
Description: The process in which the anatomical structures of muscle are generated and organized.
Identifier: GO:0048644
Parent terms: is a animal organ morphogenesis; part of muscle organ development
Child terms with annotated genes: muscle tissue morphogenesis (83)
Aspect: biological process
Evidence codes: ISO sequence orthology

Genes annotated directly: acts upstream of or within, ISO (10):
- Arid5b (AT-rich interaction domain 5B)
- Cntf (ciliary neurotrophic factor)
- Gmppa (GDP-mannose pyrophosphorylase A)
- Gsc (goosecoid homeobox)
- Lif (LIF, interleukin 6 family cytokine)
- Myf5 (myogenic factor 5)
- Serp1 (stress-associated endoplasmic reticulum protein 1)
- Smtnl1 (smoothelin-like 1)
- Tbx1 (T-box transcription factor 1)
- Tcf15 (transcription factor 15)

Further genes annotated to more specific terms (81):
Actc1, Adarb1, Ankrd1, Asz1, Bcl2l13, Bmp10, Bmp2, Bmpr1a, Ccm2l, Chd7, Col11a1, Col3a1, Dll4, Dsp, Ednra, Efemp2, Egln1, Eng, Fgfr2, Fkbp1a, Foxc1, Foxc2, Foxh1, Fzd1, Fzd2,
Hand1, Heg1, Hey1, Hey2, Isl1, Lrp2, Ly6e, Med1, Mir143, Mir145, Mir195, Mybpc3, Myf6, Myh6, Myh7, Myl2, Myl3, Mylk, Mylk2, Naglu, Nkx2-5, Nog, Notch1, Nrg1, Pax7,
Pitx2, Pkp2, Pou4f1, Prox1, Ptcd2, Rbpj, Rxra, Ryr2, S1pr1, Shox2, Sirt6, Smad4, Smad7, Tbx20, Tcap, Tgfb1, Tgfb2, Tgfbr1, Tgfbr3, Tnnc1, Tnni1, Tnni3, Tnnt2, Tpm1, Ttn,
Ube4b, Vangl2, Wnt2, Xirp2, Zfpm1, Zfpm2
